hydrolase activity, acting on carbon-nitrogen (but not peptide) bonds, in cyclic amides
Gallus gallus, Gene Ontology annotations

Catalysis of the hydrolysis of any non-peptide carbon-nitrogen bond in a cyclic amide.

Identifier: GO:0016812
Parent terms: is a hydrolase activity, acting on carbon-nitrogen (but not peptide) bonds
Child terms with annotated genes: dihydroorotase activity (1); dihydropyrimidinase activity (1); beta-lactamase activity (4); hydroxyisourate hydrolase activity (1); imidazolonepropionase activity (1)
Aspect: molecular function
Evidence codes: IBA biological aspect of ancestor; IEA electronic annotation

Genes annotated directly (5):
- DPYSL4 (dihydropyrimidinase like 4): enables, IBA
- DPYSL2 (dihydropyrimidinase like 2): enables, IBA
- AMDHD1 (amidohydrolase domain containing 1): enables, IEA
- CAD (carbamoyl-phosphate synthetase 2, aspartate transcarbamylase, and dihydroorotase): enables, IEA
- DPYSL3 (dihydropyrimidinase like 3): enables, IBA

Further genes annotated to more specific terms (6):
DCLRE1A, DCLRE1B, DPEP1, DPYS, MBLAC2, URAH
